# Endothelial cell, Blood, Non-small Cell Lung Cancer

Organism: Mus musculus
Source: CellMarker 2.0
Tissue: Blood
Condition: Non-small Cell Lung Cancer

Marker genes (5):
- Calcrl (calcitonin receptor-like): experiment (PMID 35279152)
- Cldn5 (claudin 5): experiment (PMID 35279152)
- Cdh5 (cadherin 5): experiment (PMID 35279152)
- Vwf (Von Willebrand factor): experiment (PMID 35279152)
- Cd34 (CD34 antigen): experiment (PMID 35279152)

Cell Ontology: CL:0000115
Papers: Tumorigenic circulating tumor cells from xenograft mouse models of non-metastatic NSCLC patients reveal distinct single cell heterogeneity and drug responses. Molecular cancer 2022 (PMID 35279152)
